Organism: Danio rerio
Source: FishEnrichr library GO Biological Process GeneRIF Predicted zscore
Set type: genes predicted for the term from their co-expression with genes already linked to it

Genes (76):
- acvrl1 (activin A receptor like type 1)
- anxa3a (annexin A3a)
- aqp1a.1 (aquaporin 1 (Colton blood group) a, tandem duplicate 1)
- arhgap1 (Rho GTPase activating protein 1)
- asah2 (N-acylsphingosine amidohydrolase 2)
- atp1a1a.2 (ATPase Na+/K+ transporting subunit alpha 1a, tandem duplicate 2)
- cd36 (CD36 molecule (CD36 blood group))
- cisha (cytokine inducible SH2 containing protein a)
- clcn2c (chloride voltage-gated channel 2c)
- cxcl12a (C-X-C motif chemokine ligand 12a)
- cxcl8b.1 (C-X-C motif chemokine ligand 8b, tandem duplicate 1)
- cyp26b1 (cytochrome P450 family 26 subfamily B member 1)
- cyp3a65 (cytochrome P450, family 3, subfamily A, polypeptide 65)
- diras1b (DIRAS family GTPase 1b)
- egfl7 (EGF like domain multiple 7)
- epas1b (endothelial PAS domain protein 1b)
- epcam (epithelial cell adhesion molecule)
- epha4a (eph receptor A4a)
- erbb3a (erb-b2 receptor tyrosine kinase 3a)
- erbb3b (erb-b2 receptor tyrosine kinase 3b)
- fabp2 (fatty acid binding protein 2, intestinal)
- foxi3a (forkhead box I3a)
- foxq1a (forkhead box Q1a)
- foxq1b (forkhead box Q1b)
- gadd45aa (growth arrest and DNA damage inducible alpha a)
- gadd45ab (growth arrest and DNA damage inducible alpha b)
- gas6 (growth arrest specific 6)
- gata3 (GATA binding protein 3)
- gcm2 (GCM transcription factor 2)
- gja1b (gap junction protein alpha 1b)
- grhl1 (grainyhead like transcription factor 1)
- hoxb8a (homeobox B8a)
- ifi30a (IFI30 lysosomal thiol reductase a)
- ihha (Indian hedgehog signaling molecule a)
- jupa (junction plakoglobin a)
- kitlga (kit ligand a)
- klf6a (KLF transcription factor 6a)
- klf9 (KLF transcription factor 9)
- mlc1 (modulator of VRAC current 1)
- mt2 (metallothionein 2)
- myh9a (myosin, heavy chain 9a, non-muscle)
- myo18aa (myosin XVIIIAa)
- myo1cb (myosin Ic, paralog b)
- myo5b (myosin VB)
- net1 (neuroepithelial cell transforming 1)
- optn (optineurin)
- pax1b (paired box 1b)
- pax8 (paired box 8)
- pax9 (paired box 9)
- pgk1 (phosphoglycerate kinase 1)
- pitpnaa (phosphatidylinositol transfer protein, alpha a)
- prkar1aa (protein kinase, cAMP-dependent, regulatory, type I, alpha (tissue specific extinguisher 1) a)
- ptgdsb.1 (prostaglandin D2 synthase b, tandem duplicate 1)
- ptgs2a (prostaglandin-endoperoxide synthase 2a)
- pvalb7 (parvalbumin 7)
- rab11a (RAB11a, member RAS oncogene family)
- ren (renin)
- s100b (S100 calcium binding protein, beta (neural))
- s1pr1 (sphingosine-1-phosphate receptor 1)
- satb2 (SATB homeobox 2)
- slc12a10.2 (solute carrier family 12 member 10, tandem duplicate 2)
- slc12a3 (solute carrier family 12 member 3)
- slc1a2b (solute carrier family 1 member 2b)
- slc25a25a (solute carrier family 25 member 25a)
- slc34a2a (solute carrier family 34 member 2a)
- slc4a2a (solute carrier family 4 member 2a)
- slc5a12 (solute carrier family 5 member 12)
- slc9a3.2 (solute carrier family 9 member A3, tandem duplicate 2)
- sod1 (superoxide dismutase 1, soluble)
- stab2 (stabilin 2)
- thbs4b (thrombospondin 4b)
- tjp3 (tight junction protein 3)
- tm4sf4 (transmembrane 4 L six family member 4)
- ush1c (Usher syndrome 1C)
- vdac2 (voltage-dependent anion channel 2)
- wnt9b (wingless-type MMTV integration site family, member 9B)

Set: cellular sodium ion homeostasis (GO:0006883)
